# adrenergic receptor signaling pathway

Organism: Canis lupus familiaris
Source: Gene Ontology annotations
Aspect: biological process
Evidence codes: IBA biological aspect of ancestor; IEA electronic annotation

A G protein-coupled receptor signaling pathway initiated by a ligand binding to an adrenergic receptor on the surface of a target cell, and ending with the regulation of a downstream cellular process.

Genes annotated directly (1):
- LMBRD2 (LMBR1 domain containing 2): involved in, IBA; IEA

Genes annotated directly: involved in, IEA (7):
- ADRA2B (adrenoceptor alpha 2B)
- ADRB2 (adrenoceptor beta 2)
- DRD4 (dopamine receptor D4)
- GPR88 (G protein-coupled receptor 88)
- KCNQ1 (potassium voltage-gated channel subfamily Q member 1)
- ADRA2A (adrenoceptor alpha 2A)
- AKAP13 (A-kinase anchoring protein 13)

Further genes annotated to more specific terms (22):
- ADRA1B (adrenoceptor alpha 1B)
- ADRA2C (adrenoceptor alpha 2C)
- HTR7 (5-hydroxytryptamine receptor 7)
- HTR5A (5-hydroxytryptamine receptor 5A)
- DRD1 (dopamine receptor D1)
- HTR1E (5-hydroxytryptamine receptor 1E)
- GPR101 (G protein-coupled receptor 101)
- LOC106560021 (5-hydroxytryptamine receptor 5B-like)
- A0A8I3NAA7
- GNAS (GNAS complex locus)
- ADRB3 (adrenoceptor beta 3)
- ADCY9 (adenylate cyclase 9)
- ADRA1A (adrenoceptor alpha 1A)
- HTR1D (5-hydroxytryptamine receptor 1D)
- HTR4 (5-hydroxytryptamine receptor 4)
- ADRB1 (adrenoceptor beta 1)
- HTR1B (5-hydroxytryptamine receptor 1B)
- RAPGEF2 (Rap guanine nucleotide exchange factor 2)
- HTR1A (5-hydroxytryptamine receptor 1A)
- HTR1F (5-hydroxytryptamine receptor 1F)
- DRD5 (dopamine receptor D5)
- ADRA1D (adrenoceptor alpha 1D)

Identifier: GO:0071875
Synonyms: adrenergic receptor signalling pathway; adrenoceptor signaling pathway
Parent terms: is a G protein-coupled receptor signaling pathway
Child terms with annotated genes: adenylate cyclase-activating adrenergic receptor signaling pathway (23); adenylate cyclase-inhibiting adrenergic receptor signaling pathway (4); phospholipase C-activating adrenergic receptor signaling pathway (1)
